Gene list: MAPK Cascade Mus musculus WP251
Species: Mus musculus
Database: Enrichr library WikiPathways 2016
Set type: genes taking part in a curated pathway
Resource: http://www.wikipathways.org/index.php/Download_Pathways

Genes (29):
- Araf (Araf proto-oncogene, serine/threonine kinase)
- Braf (B-Raf proto-oncogene, serine/threonine kinase)
- Hras (Hras proto-oncogene, GTPase)
- Jun (Jun proto-oncogene, AP-1 transcription factor subunit)
- Elk1 (ETS transcription factor ELK1)
- Kras (Kras proto-oncogene, GTPase)
- Map2 (microtubule-associated protein 2)
- Map2k1 (mitogen-activated protein kinase kinase 1)
- Map2k2 (mitogen-activated protein kinase kinase 2)
- Map2k3 (mitogen-activated protein kinase kinase 3)
- Map2k4 (mitogen-activated protein kinase kinase 4)
- Map2k6 (mitogen-activated protein kinase kinase 6)
- Map2k7 (mitogen-activated protein kinase kinase 7)
- Map3k1 (mitogen-activated protein kinase kinase kinase 1)
- Map3k12 (mitogen-activated protein kinase kinase kinase 12)
- Map3k2 (mitogen-activated protein kinase kinase kinase 2)
- Map3k3 (mitogen-activated protein kinase kinase kinase 3)
- Mapk1 (mitogen-activated protein kinase 1)
- Mapk10 (mitogen-activated protein kinase 10)
- Mapk12 (mitogen-activated protein kinase 12)
- Mapk14 (mitogen-activated protein kinase 14)
- Mapk3 (mitogen-activated protein kinase 3)
- Nras (Nras proto-oncogene, GTPase)
- Plcb3 (phospholipase C, beta 3)
- Mbp (myelin basic protein)
- Raf1 (Raf1 proto-oncogene, serine/threonine kinase)
- Rasa3 (RAS p21 protein activator 3)
- Rras (RAS oncogene related)
- Sipa1 (signal-induced proliferation associated gene 1)
